GO term: response to type II interferon
Species: Homo sapiens
Database: Gene Ontology annotations
Description: Any process that results in a change in state or activity of a cell or an organism (in terms of movement, secretion, enzyme production, gene expression, etc.) as a result of an interferon-gamma stimulus. Interferon-gamma is also known as type II interferon.
Identifier: GO:0034341
Synonyms: response to immune interferon
Parent terms: is a response to cytokine; part of innate immune response
Child terms with annotated genes: cellular response to type II interferon (58)
Aspect: biological process
Evidence codes: IBA biological aspect of ancestor; IDA direct assay; IEA electronic annotation; IEP expression pattern; IMP mutant phenotype; ISS sequence or structural similarity; NAS non-traceable author statement

Genes annotated directly (43):
- PSMA1 (proteasome 20S subunit alpha 1): involved in, NAS PMID:30104634
- PSMB4 (proteasome 20S subunit beta 4): involved in, NAS PMID:30104634
- TRIM21 (tripartite motif containing 21): involved in, IDA PMID:26347139
- GCH1 (GTP cyclohydrolase 1): involved in, IDA PMID:12607127; IDA PMID:7678411; IDA PMID:9445252
- PSMB10 (proteasome 20S subunit beta 10): involved in, NAS PMID:30104634
- KYNU (kynureninase): involved in, IDA PMID:9291104
- UBD (ubiquitin like modifier D): involved in, IEP PMID:17889673; IBA; IEA
- PSMA6 (proteasome 20S subunit alpha 6): involved in, NAS PMID:30104634
- MEFV (MEFV innate immunity regulator, pyrin): involved in, IDA PMID:26347139
- CXCL16 (C-X-C motif chemokine ligand 16): involved in, IDA PMID:18373975; IEA
- SEC61A1 (SEC61 translocon subunit alpha 1): involved in, IEA
- PSMB1 (proteasome 20S subunit beta 1): involved in, NAS PMID:30104634
- PSMB2 (proteasome 20S subunit beta 2): involved in, NAS PMID:30104634
- SNCA (synuclein alpha): involved in, IDA PMID:19157893
- IFITM3 (interferon induced transmembrane protein 3): involved in, IDA PMID:21253575; IBA
- SHFL (shiftless antiviral inhibitor of ribosomal frameshifting): involved in, IDA PMID:26735137
- PSMB8 (proteasome 20S subunit beta 8): involved in, NAS PMID:30104634
- PSMA4 (proteasome 20S subunit alpha 4): involved in, NAS PMID:30104634
- ZNF697 (zinc finger protein 697): involved in, ISS
- ADAMTS13 (ADAM metallopeptidase with thrombospondin type 1 motif 13): involved in, IEA
- IFITM2 (interferon induced transmembrane protein 2): involved in, IDA PMID:21253575; IBA
- PSMA2 (proteasome 20S subunit alpha 2): involved in, NAS PMID:30104634
- CD74 (CD74 molecule): involved in, IDA PMID:32855215; IEA
- STAT1 (signal transducer and activator of transcription 1): involved in, IDA PMID:11972023
- CIITA (class II major histocompatibility complex transactivator): involved in, IDA PMID:32855215; IEA
- IL23R (interleukin 23 receptor): involved in, IDA PMID:12023369
- CALCOCO2 (calcium binding and coiled-coil domain 2): involved in, IDA PMID:9230084
- SLC11A1 (solute carrier family 11 member 1): involved in, ISS
- PSMB3 (proteasome 20S subunit beta 3): involved in, NAS PMID:30104634
- CYP27B1 (cytochrome P450 family 27 subfamily B member 1): involved in, IDA PMID:9282826
- CITED1 (Cbp/p300 interacting transactivator with ED-rich tail 1): involved in, ISS; IEA
- PSMA7 (proteasome 20S subunit alpha 7): involved in, NAS PMID:30104634
- DNAJA3 (DnaJ heat shock protein family (Hsp40) member A3): involved in, IDA PMID:11679576
- PSMB9 (proteasome 20S subunit beta 9): involved in, NAS PMID:30104634
- BST2 (bone marrow stromal cell antigen 2): involved in, ISS
- IFITM1 (interferon induced transmembrane protein 1): involved in, IDA PMID:21253575; IBA
- PSMA5 (proteasome 20S subunit alpha 5): involved in, NAS PMID:30104634
- NUB1 (negative regulator of ubiquitin like proteins 1): involved in, IEP PMID:16707496
- PSMA3 (proteasome 20S subunit alpha 3): involved in, NAS PMID:30104634
- SLC30A8 (solute carrier family 30 member 8): involved in, IEA
- SP100 (SP100 nuclear body protein): involved in, IMP PMID:8810287; IDA PMID:9230084
- C9JQL5: involved in, IBA
- SLC22A5 (solute carrier family 22 member 5): involved in, IDA (occurs in apical plasma membrane; occurs in colon epithelial cell) PMID:20722056

Complexes and other annotated entities (1):
- 20S immunoproteasome complex: involved in, NAS PMID:30104634

Further genes annotated to more specific terms (54):
ACOD1, AIF1, AQP4, ASS1, CALM1, CAMK2A, CASP1, CCL2, CCL3, CCL5, CD200, CD47, CD58, CLDN1, CRIPTO, DAPK1, DAPK3, EDN1, EPRS1, FASLG, FCAR, GAPDH, GBP1, GBP2, GBP3,
GBP4, GBP5, GBP6, GBP7, HCK, HLA-DPA1, IFNG, IFNGR1, IFNGR2, IL12RB1, IRF1, IRF8, JAK1, JAK2, LGALS9, PDE12, PIM1, RAF1, RPL13A, RPS6KB1, SIRPA, SLC26A6, SYNCRIP, TLR2, TLR4,
TNF, TP53, TYK2, WNT5A
